# lactose binding

Organism: Canis lupus familiaris
Source: Gene Ontology annotations
Aspect: molecular function
Evidence codes: IBA biological aspect of ancestor; IEA electronic annotation

Binding to lactose, a disaccharide of glucose and galactose, the carbohydrate of milk.

Genes annotated directly (3):
- A0A8I3PXB6: enables, IEA
- LGALS1 (galectin 1): enables, IEA
- LGALS12 (galectin 12): enables, IBA; IEA

Identifier: GO:0030395
Parent terms: is a disaccharide binding
